Organism: Homo sapiens
Source: ChEA3 tissue library, colon
Content: genes co-expressed with the factor in samples of this tissue

Co-expressed genes (300):
RBM48, ASCC1, CDADC1, ADGRF3, PMS2P1, TTC33, GPHRA, CIDECP1, RP11-475E11.9, TANGO2, SPRYD4, TMLHE, WDFY2, TSLIG1, SLC38A6, SLC25A53, NAA38, E2F6, BTD, AL358852.1, RP11-561C5.4, RP11-244H3.4, CYP39A1, BOLA2, NAA16,
TBCK, SKIDA1, DCTN6, STOML1, PCTP, HACE1, SUPT3H, ZNHIT6, RNF146, ELP4, HSD17B7P2, ETFRF1, BNIPL, NPHP3-ACAD11, RP11-849H4.2, MPV17, ABCC11, PMS2P4, FBXO8, RBKS, OXNAD1, TIGAR, CDC37L1, PEDS1, NDUFA12,
ELF2, AC006486.9, COX20, KCNN2, SOX30, AC011513.3, CAAP1, C5orf63, DTNBP1, AC104532.2, FSAF1, DR1, LAMTOR1, BLOC1S2, PDSS2, SLC35E2A, H4C15, ABHD13, EMC4, SSBP2, DDX20, TBC1D31, POMK, JAK2, TMEM69,
ALG9, METTL15, ZNF226, NDUFC2-KCTD14, C12orf57, ZXDA, IAH1, PIK3R4, RP4-613B23.5, TMSB4XP4, RP11-77K12.1, POU2F1, AUP1, ZNF771, ATF1, TOP3A, C1D, GALT, SGK3, ZNF767P, DCAKD, GTF2E1, POLD4, DCAF6, ZNF691,
CCDC159, TPST2, CTC-487M23.8, SYNJ2BP-COX16, NDUFA7, ANKMY1, RP11-20I23.3, ABHD8, PEX16, SSR3, GOLGA7, ECD, MRPL48, ZNRF2P2, PEX14, MSL2, EXOSC3, RP11-80H5.5, FLYWCH2, ATP5PF, SOCS4, PIBF1, RIT1, INTS4, SPRTN,
OST4, CDK2AP2, ZFPM1, UBE2E2, RSBN1L, SLC29A3, AC141586.5, ATPAF2, ZNF346, PLPBP, UFM1, SPIN2B, NFU1, DNAJC15, BFAR, ZXDB, C1orf210, OTUB1, BBS1, PIN4, SUGT1, TMED5, SMIM19, P2RY6, BOLA3,
SAP30, CCDC134, LXN, MTERF1, TECR, ZBTB3, DFFB, C14orf119, COX6B1, IQSEC2, COMMD3-BMI1, RP11-452D2.2, DAD1, DYM, SCFD1, ALKBH3, CCDC7, CISD1, MTHFD2L, TENT2, ARMCX4, MS4A4A, NDUFB6, ZNF577, ZFP64,
OLFML3, CIAPIN1, UBE2L5, COMMD7, TMEM106A, PIN1, MCEE, ATXN1, ATP23, HCFC1R1, AC241585.1, FXYD1, STX5, RPL23AP82, ZNF606, C12orf43, ATAT1, L3HYPDH, RAMAC, ST3GAL6, RP11-196G11.1, KB-226F1.4, C1orf52, ZNF706, CAMTA1,
TAMM41, PDCL3, ZP3, ADPRH, TRIP4, MRPL44, F8A3, ZNF576, ISCA1, LLPH, DNM3, PIGF, PRICKLE4, TPP1, ZNF687, COPS5, ARID4B, GARIN5A, STPG1, HTRA2, NUP42, GTF2A2, PIGL, TMEM143, MIF4GD,
SDCCAG8, ST20-MTHFS, GANC, DPY19L2P3, TREX1, SPA17, CDKAL1, PSTK, MARCHF3, TTLL4, MAGEH1, MANSC1, IFIH1, SFXN5, NUDT16L2P, CARINH, ZSWIM1, LRRC24, PSMD10, NABP2, CYTH1, TMEM11, AC004980.7, RNASE6, GCFC2,
RP11-599B13.6, RNF5, TMEM134, UBE2L3, RANBP3, TAPBP, C19orf53, COMMD9, ELOC, TMEM217, RNF25, RP11-977G19.10, YIPF5, SH3BGRL3, GDF9, SYAP1, ATG5, FAXDC2, ARMC8, TNF, PMS2P7, SNRNP40, RETREG3, STAM2, ZNF232,
H2BC7, BLOC1S4, METAP1, RNF122, MFSD8, TAB1, MS4A7, RPS27L, OSGEPL1, LINS1, IFT57, FAM120AOS, PRSS3, SPOP, CDPF1, PIAS1, ADIPOR1, RP11-286N22.8, ST7L, NDUFAF3, RP11-26J3.4, TMEM138, CMTM7, HSPBAP1, FDX1

Transcription factor: THAP2 (THAP domain containing 2)
